GO term: arginine binding
Species: Danio rerio
Database: Gene Ontology annotations
Description: Binding to 2-amino-5-(carbamimidamido)pentanoic acid.
Identifier: GO:0034618
Synonyms: Arg binding
Parent terms: is a amino acid binding; is a carboxylic acid binding; is a cation binding
Aspect: molecular function
Evidence codes: IDA direct assay; ISS sequence or structural similarity

Genes annotated directly (3):
- slc7a6 (solute carrier family 7 member 6): enables, ISS
- slc38a9 (solute carrier family 38 member 9): enables, IDA PMID:29872228
- nags (N-acetylglutamate synthase): enables, IDA PMID:24465614
